RP1-59D14.6
Homo sapiens, miEAA, NPInter mature

microRNAs (18):
- hsa-miR-296-3p
- hsa-miR-708-3p
- hsa-miR-200b-5p
- hsa-miR-28-3p
- hsa-miR-3139
- hsa-miR-429
- hsa-miR-665
- hsa-miR-339-5p
- hsa-miR-217-5p
- hsa-miR-491-3p
- hsa-miR-892c-3p
- hsa-miR-136-3p
- hsa-miR-106a-3p
- hsa-miR-4676-3p
- hsa-miR-452-3p
- hsa-miR-200c-3p
- hsa-miR-1249-3p
- hsa-miR-130a-3p
